Transcription factor: THAP11 (THAP domain containing 11) (part 2 of 3)
Species: Homo sapiens
Database: TFLink, small- and large-scale evidence

Targets, continued:
GSAP, GSDMA, GSDMD, GSDME, GSE1, GSK3A, GSK3B, GSKIP, GSN, GSPT1, GSR, GSS, GSTA4, GSTCD, GSTK1, GSTM2, GSTM4, GSTO1, GSTZ1, GSX1, GTF2A1, GTF2A2, GTF2B, GTF2E1, GTF2E2,
GTF2F1, GTF2F2, GTF2H1, GTF2H2C, GTF2H3, GTF2H4, GTF2H5, GTF2I, GTF3A, GTF3C1, GTF3C2, GTF3C3, GTF3C4, GTF3C5, GTF3C6, GTPBP1, GTPBP10, GTPBP2, GTPBP3, GTPBP4, GTPBP6, GTPBP8, GTSE1, GUCD1, GUF1,
GUK1, GULP1, GUSB, GVQW3, GXYLT1, GXYLT2, GYG1, GYS1, GZF1, H1-0, H1-10, H1-2, H1-4, H1-5, H2AC11, H2AC12, H2AC14, H2AC4, H2AC6, H2AC7, H2AZ1, H2AZ2, H2BC14, H2BC15, H2BC17,
H2BC4, H3-3A, H3C1, H3C15, H4C1, H6PD, HAAO, HACD1, HACD2, HACD3, HACE1, HACL1, HACL2, HADH, HADHA, HADHB, HAGH, HAL, HAPLN1, HAPSTR1, HARBI1, HARS1, HARS2, HAS3, HASPIN,
HAT1, HAUS1, HAUS2, HAUS3, HAUS5, HAUS6, HAUS7, HAUS8, HAVCR2, HAX1, HBP1, HBS1L, HCCS, HCFC1, HCFC1R1, HCFC2, HCN3, HDAC1, HDAC10, HDAC11, HDAC2, HDAC4, HDAC5, HDAC6, HDAC7,
HDAC8, HDDC3, HDGF, HDGFL2, HDHD2, HDHD3, HDHD5, HDLBP, HEATR1, HEATR5A, HEATR5B, HEATR6, HEBP1, HEBP2, HECA, HECTD1, HECTD3, HECTD4, HELB, HELLS, HELQ, HELZ, HELZ2, HEMK1, HEMK2,
HERC1, HERC3, HERC4, HERPUD1, HERPUD2, HES1, HES4, HES6, HEXA, HEXB, HEXD, HEXIM1, HEXIM2, HEY1, HEY2, HFM1, HGD, HGFAC, HGH1, HGS, HHATL, HHEX, HIBADH, HIBCH, HIC1,
HIF1A, HIF1AN, HIGD2A, HIKESHI, HILPDA, HINFP, HINT1, HINT2, HINT3, HIP1, HIPK1, HIPK2, HIRA, HIRIP3, HIVEP1, HIVEP2, HIVEP3, HJV, HK2, HLA-DMA, HLCS, HLF, HLTF, HM13, HMBOX1,
HMCES, HMG20A, HMG20B, HMGA1, HMGB1, HMGB2, HMGCL, HMGCS1, HMGN1, HMGN3, HMGN4, HMGXB3, HMGXB4, HMMR, HMOX1, HMOX2, HMSD, HMX2, HNF1A, HNF4A, HNF4G, HNRNPA0, HNRNPA1, HNRNPA2B1, HNRNPA3,
HNRNPAB, HNRNPC, HNRNPD, HNRNPDL, HNRNPF, HNRNPH1, HNRNPH2, HNRNPH3, HNRNPK, HNRNPL, HNRNPLL, HNRNPM, HNRNPR, HNRNPU, HNRNPUL1, HNRNPUL2, HNRNPUL2-BSCL2, HOMER1, HOMER2, HOMEZ, HOOK1, HOOK2, HOXA4, HOXA5, HOXB5,
HOXC10, HOXC5, HP, HP1BP3, HPCAL1, HPD, HPF1, HPN, HPR, HPRT1, HPS1, HPS3, HPS4, HPS5, HPS6, HPX, HRAS, HRH3, HROB, HS1BP3, HS3ST2, HS3ST3B1, HSBP1, HSBP1L1, HSCB,
HSD11B1L, HSD17B10, HSD17B11, HSD17B12, HSD17B14, HSD17B2, HSD17B4, HSD17B6, HSD17B7, HSD3B7, HSDL1, HSF1, HSF2, HSF2BP, HSF4, HSP90AA1, HSP90AB1, HSP90B1, HSPA13, HSPA14, HSPA1A, HSPA1B, HSPA1L, HSPA2, HSPA4,
HSPA5, HSPA6, HSPA8, HSPA9, HSPB1, HSPB6, HSPB9, HSPBP1, HSPD1, HSPE1, HSPE1-MOB4, HSPG2, HSPH1, HTATSF1, HTD2, HTR1A, HTR3A, HTR5A, HTR7, HTRA2, HTT, HUS1, HUWE1, HYAL2, HYAL3,
HYAL4, HYCC1, HYCC2, HYKK, HYOU1, HYPK, IARS1, IARS2, IBA57, IBTK, ICAM1, ICAM2, ICAM3, ICAM5, ICE1, ICE2, ICMT, ID1, ID2, ID3, IDE, IDH1, IDH3A, IDH3B, IDH3G,
IDI1, IDNK, IER2, IER3, IER3IP1, IER5, IER5L, IFFO1, IFI16, IFI27L1, IFI6, IFIT3, IFITM2, IFITM3, IFNGR1, IFRD1, IFRD2, IFT122, IFT140, IFT172, IFT20, IFT22, IFT38, IFT46, IFT52,
IFT54, IFT56, IFT70A, IFT70B, IFT74, IFT80, IFT81, IFT88, IFTAP, IGBP1, IGDCC4, IGF2, IGF2BP2, IGF2R, IGFALS, IGFBP1, IGFLR1, IGHMBP2, IGKV6D-41, IGLV1-40, IGLV4-69, IGLV6-57, IGLV9-49, IGSF23, IGSF9,
IK, IKBKG, IKZF2, IKZF3, IKZF4, IKZF5, IL11RA, IL12A, IL13RA1, IL17RB, IL17RC, IL17RD, IL18R1, IL23A, IL32, IL34, IL40, IL4I1, IL5, IL5RA, IL6R, IL6ST, IL7, ILF2, ILF3,
ILK, ILKAP, ILRUN, IMMP1L, IMMT, IMP3, IMP4, IMPA1, IMPACT, IMPDH1, IMPDH2, IMPG1, INAFM1, INCENP, ING1, ING2, ING3, ING4, ING5, INHBE, INIP, INKA1, INKA2, INO80, INO80B,
INO80B-WBP1, INO80C, INO80E, INPP4B, INPP5A, INPP5B, INPP5K, INPPL1, INSIG2, INSR, INTS1, INTS10, INTS11, INTS12, INTS14, INTS15, INTS2, INTS3, INTS4, INTS5, INTS6, INTS6L, INTS7, INTS8, INTS9,
INTU, INVS, IP6K1, IP6K2, IPMK, IPO11, IPO13, IPO4, IPO5, IPO7, IPO8, IPO9, IPPK, IQANK1, IQCB1, IQCC, IQCE, IQCH, IQCK, IQGAP1, IQGAP2, IQGAP3, IQSEC1, IQUB, IRAK1BP1,
IRAK4, IREB2, IRF1, IRF2, IRF2BP1, IRF2BPL, IRF3, IRF9, IRGQ, IRS1, ISCA1, ISCU, ISG15, ISG20, ISG20L2, ISL2, ISLR2, ISM1, ISM2, ISOC2, IST1, ISY1, ITCH, ITFG1, ITFG2,
ITGA10, ITGA2, ITGA3, ITGA6, ITGA7, ITGA9, ITGAE, ITGAL, ITGAV, ITGB1, ITGB1BP1, ITGB2, ITGB3BP, ITGB4, ITGB5, ITIH1, ITIH2, ITIH4, ITK, ITLN2, ITM2C, ITPA, ITPK1, ITPKA, ITPKC,
ITPR1, ITPRIPL2, ITSN1, IVD, IVNS1ABP, IWS1, IZUMO1, IZUMO4, JADE1, JADE3, JAGN1, JAK3, JARID2, JDP2, JMJD1C, JMJD4, JMJD6, JMJD7, JOSD1, JOSD2, JPT1, JPT2, JRK, JRKL, JSRP1,
JTB, JUN, JUNB, JUND, JUP, KANK1, KANSL1, KANSL1L, KANSL2, KANSL3, KANTR, KARS1, KAT14, KAT2A, KAT2B, KAT5, KAT6A, KAT6B, KAT7, KAT8, KATNA1, KATNAL1, KATNAL2, KATNB1, KATNBL1,
KATNIP, KAZALD1, KBTBD2, KBTBD4, KBTBD6, KBTBD7, KBTBD8, KCMF1, KCNAB2, KCNB1, KCNC3, KCNH1, KCNH2, KCNH4, KCNH5, KCNH6, KCNJ4, KCNK12, KCNN3, KCNQ2, KCNS2, KCP, KCTD10, KCTD11, KCTD13,
KCTD14, KCTD15, KCTD16, KCTD17, KCTD18, KCTD2, KCTD20, KCTD21, KCTD3, KCTD5, KCTD6, KCTD7, KCTD8, KCTD9, KDELR1, KDELR2, KDF1, KDM1A, KDM2A, KDM3A, KDM3B, KDM4A, KDM4B, KDM4C, KDM4D,
KDM5A, KDM5B, KDM5C, KDM5D, KDM6A, KDM7A, KDM8, KDSR, KEAP1, KGD4, KHDC4, KHDRBS1, KHK, KHNYN, KHSRP, KIAA0232, KIAA0319L, KIAA0513, KIAA0586, KIAA0753, KIAA0825, KIAA1143, KIAA1191, KIAA1217, KIAA1328,
KIAA1586, KIAA1671, KIAA1958, KIAA2013, KICS2, KIDINS220, KIF11, KIF12, KIF13B, KIF14, KIF15, KIF16B, KIF18A, KIF18B, KIF1B, KIF20A, KIF20B, KIF22, KIF23, KIF2A, KIF2C, KIF3B, KIF3C, KIF4A, KIF5A,
KIF5C, KIF9, KIFAP3, KIFBP, KIFC1, KIFC2, KIFC3, KIN, KIZ, KLB, KLC1, KLC2, KLC4, KLF10, KLF11, KLF13, KLF15, KLF16, KLF6, KLHDC10, KLHDC2, KLHDC3, KLHDC4, KLHDC8B, KLHL11,
KLHL12, KLHL17, KLHL18, KLHL2, KLHL20, KLHL21, KLHL22, KLHL23, KLHL24, KLHL26, KLHL27, KLHL28, KLHL7, KLHL8, KLHL9, KLK2, KLLN, KLRG1, KMO, KMT2A, KMT2B, KMT2C, KMT2D, KMT2E, KMT5A,
KMT5B, KMT5C, KNL1, KNOP1, KNSTRN, KNTC1, KPNA1, KPNA2, KPNA3, KPNA4, KPNA5, KPNA6, KPNA7, KPNB1, KPTN, KRABD2, KRABD3, KRABD4, KRABD5, KRAS, KRI1, KRIT1, KRR1, KRT10, KRT10-AS1,
KRT18, KRT7, KRT8, KRTAP3-1, KRTAP5-7, KRTCAP2, KRTDAP, KSR1, KTI12, KXD1, KYAT1, KYAT3, L3MBTL1, L3MBTL2, LACC1, LACTB, LACTB2, LACTBL1, LAMA2, LAMB2, LAMC3, LAMP1, LAMP2, LAMP3, LAMTOR1,
LAMTOR2, LAMTOR3, LAMTOR4, LAMTOR5, LANCL1, LANCL2, LAP3, LAPTM4A, LAPTM4B, LARP1, LARP1B, LARP4, LARP4B, LARP7, LARS1, LARS2, LAS1L, LASP1, LATS1, LATS2, LAX1, LBHD1, LBR, LBX2, LCA5L,
LCK, LCLAT1, LCMT1, LCMT2, LCN10, LCN15, LCORL, LCP2, LDAH, LDB1, LDHA, LDHD, LDLR, LDLRAD4, LEMD2, LEMD3, LENG1, LENG8, LEO1, LEPR, LEPROT, LEPROTL1, LETM1, LETMD1, LFNG,
LGALS3BP, LGALS8, LGI4, LGMN, LGR4, LGR5, LHFPL4, LHFPL5, LHPP, LHX3, LIAS, LIAT1, LIG1, LIG3, LIG4, LIMA1, LIMD1, LIMD2, LIMK1, LIMK2, LIMS1, LIN28B, LIN37, LIN54, LIN7A,
LIN7B, LIN7C, LINS1, LIPT1, LIPT2, LITAF, LLGL1, LLGL2, LLPH, LMAN1, LMAN1L, LMAN2, LMAN2L, LMBR1, LMBR1L, LMBRD2, LMCD1, LMF1, LMF2, LMLN, LMNA, LMNB2, LMNTD2, LMTK2, LMTK3,
LNP1, LNPK, LNX2, LOC102723971, LOC102724159, LOC102724560, LOC102724594, LOC441493, LOC730098, LONP1, LONP2, LONRF1, LONRF3, LOX, LOXL3, LPCAT3, LPCAT4, LPIN1, LPIN2, LPXN, LRATD2, LRCH3, LRCH4, LRFN2, LRFN3,
LRGUK, LRIF1, LRIG1, LRIG2, LRIG3, LRMDA, LRP10, LRP11, LRP12, LRP2BP, LRP3, LRP4, LRP6, LRPAP1, LRPPRC, LRR1, LRRC1, LRRC14, LRRC23, LRRC27, LRRC28, LRRC37A3, LRRC37B, LRRC40, LRRC41,
LRRC45, LRRC46, LRRC47, LRRC49, LRRC4C, LRRC57, LRRC58, LRRC59, LRRC61, LRRC71, LRRC75B, LRRC8A, LRRC8C, LRRC8E, LRRCC1, LRRD1, LRRFIP2, LRRIQ3, LRRTM3, LRSAM1, LRTOMT, LRWD1, LSAMP, LSG1, LSM1,
LSM10, LSM11, LSM12, LSM14A, LSM14B, LSM2, LSM4, LSM5, LSM6, LSM7, LSM8, LSP1, LSR, LSS, LTA4H, LTAP1, LTBP3, LTBP4, LTBR, LTN1, LTO1, LTV1, LUC7L, LUC7L2, LUC7L3,
LURAP1, LUZP1, LY6G5C, LYAR, LYL1, LYNX1, LYPD5, LYPLA2, LYPLAL1, LYRM1, LYRM4, LYRM7, LYSET, LYSMD1, LYSMD2, LYSMD3, LYSMD4, LYST, LZIC, LZTR1, LZTS2, LZTS3, M6PR, MAB21L3, MAB21L4,
MACC1, MACROD1, MACROH2A1, MACROH2A2, MAD1L1, MAD2L1, MAD2L1BP, MAD2L2, MADCAM1, MADD, MAEA, MAF, MAF1, MAFA, MAFB, MAFF, MAFG, MAFK, MAG, MAGED1, MAGEF1, MAGEH1, MAGI1, MAGI2, MAGIX,
MAGOH, MAGOHB, MAGT1, MAIP1, MAK16, MALSU1, MALT1, MAMDC2, MAML1, MAML3, MAMSTR, MAN1A1, MAN1A2, MAN1B1, MAN2A2, MAN2B1, MAN2B2, MAN2C1, MANBAL, MANEAL, MANF, MANSC1, MAOA, MAP1LC3B, MAP1S,
MAP2, MAP2K1, MAP2K2, MAP2K3, MAP2K5, MAP2K6, MAP2K7, MAP3K1, MAP3K10, MAP3K11, MAP3K12, MAP3K13, MAP3K14, MAP3K15, MAP3K2, MAP3K3, MAP3K4, MAP3K5, MAP3K6, MAP3K7, MAP3K8, MAP3K9, MAP4, MAP4K1, MAP4K2,
MAP4K3, MAP4K5, MAP7D1, MAPDA, MAPK1, MAPK11, MAPK13, MAPK14, MAPK1IP1L, MAPK3, MAPK6, MAPK7, MAPK8, MAPK8IP1, MAPK8IP2, MAPK8IP3, MAPKAP1, MAPKAPK3, MAPKAPK5, MAPKBP1, MAPRE2, MAPT, MARCHF10, MARCHF3, MARCHF4,
MARCHF5, MARCHF6, MARCHF7, MARCHF8, MARCHF9, MARCKSL1, MARF1, MARK3, MARK4, MARS1, MARS2, MARVELD2, MASP1, MASP2, MAST1, MASTL, MAT2A, MAT2B, MATCAP1, MATCAP2, MATK, MATN1, MATR3, MAU2, MAVS,
MAX, MAZ, MBD1, MBD2, MBD3, MBD3L1, MBD4, MBD5, MBD6, MBIP, MBL2, MBLAC1, MBLAC2, MBNL1, MBTD1, MBTPS1, MBTPS2, MC5R, MCAT, MCC, MCCC1, MCCC2, MCEE, MCF2L, MCL1,
MCM10, MCM2, MCM3, MCM3AP, MCM4, MCM5, MCM7, MCM8, MCMBP, MCOLN1, MCPH1, MCRIP1, MCRIP2, MCRS1, MCTS1, MCU, MDC1, MDH1, MDH1B, MDH2, MDK, MDM2, MDM4, MDN1, MDP1,
MEA1, MEAF6, MECP2, MECR, MED1, MED10, MED11, MED12, MED12L, MED14, MED15, MED16, MED17, MED18, MED19, MED20, MED21, MED22, MED23, MED24, MED25, MED26, MED27, MED28, MED29,
MED30, MED31, MED4, MED6, MED7, MED8, MED9, MEF2A, MEF2B, MEF2D, MEGF8, MEGF9, MEIS1, MEIS2, MELK, MELTF, MEMO1, MEN1, MEPCE, MERTK, MESD, MEST, MET, METAP1, METAP1D,
METAP2, METTL1, METTL13, METTL14, METTL15, METTL16, METTL17, METTL18, METTL21A, METTL22, METTL23, METTL25, METTL25B, METTL26, METTL2A, METTL2B, METTL3, METTL4, METTL5, METTL6, METTL8, METTL9, MEX3A, MEX3B, MEX3C,
MEX3D, MFAP1, MFAP2, MFAP3, MFAP3L, MFF, MFGE8, MFN1, MFN2, MFSD1, MFSD11, MFSD12, MFSD8, MGA, MGAT1, MGAT2, MGAT4A, MGAT4B, MGAT5B, MGME1, MGMT, MGRN1, MGST1, MGST3, MIA2,
MIA3, MIB1, MIB2, MICAL2, MICAL3, MICB, MICOS10, MICOS10-NBL1, MICOS13, MICU1, MICU2, MID1IP1, MIDEAS, MIDN, MIEF1, MIEF2, MIEN1, MIER1, MIER2, MIF, MIF4GD, MIGA1, MIGA2, MIIP, MIMS1,
MINDY1, MINDY2, MINDY3, MINK1, MINPP1, MIOS, MIPEP, MIS12, MIS18A, MIS18BP1, MISFA, MISP3, MITD1, MITF, MIX23, MIXL1, MKKS, MKLN1, MKNK1, MKNK2, MKRN1, MKRN2, MKRN3, MKS1, MLEC,
MLF1, MLF2, MLH1, MLKL, MLLT1, MLLT10, MLLT3, MLLT6, MLST8, MLX, MLXIP, MLXIPL, MLYCD, MMAB, MMACHC, MMADHC, MMD, MMP15, MMP16, MMP17, MMS19, MMS22L, MMUT, MNAT1, MND1,
MNS1, MNT, MNX1, MOAP1, MOB1A, MOB1B, MOB3A, MOB4, MOCS1, MOCS3, MOGAT3, MOGS, MOK, MON1A, MON1B, MON2, MORC2, MORC3, MORF4L1, MORF4L2, MORN1, MORN2, MORN4, MORN5, MOSMO,
MOSPD1, MOSPD2, MOSPD3, MOV10L1, MPC1, MPC2, MPDU1, MPDZ, MPG, MPHOSPH10, MPHOSPH6, MPHOSPH8, MPHOSPH9, MPI, MPIG6B, MPLKIP, MPND, MPPE1, MPRIP, MPST, MPV17, MPV17L2, MPZL3, MRAS, MRE11,
MREG, MRFAP1, MRFAP1L1, MRI1, MRM1, MRM2, MRM3, MRNIP, MROH8, MRPL1, MRPL10, MRPL11, MRPL12, MRPL13, MRPL14, MRPL15, MRPL16, MRPL17, MRPL18, MRPL19, MRPL2, MRPL20, MRPL21, MRPL22, MRPL24,
MRPL27, MRPL28, MRPL3, MRPL30, MRPL32, MRPL33, MRPL34, MRPL35, MRPL36, MRPL37, MRPL38, MRPL39, MRPL4, MRPL40, MRPL42, MRPL43, MRPL44, MRPL45, MRPL46, MRPL47, MRPL48, MRPL49, MRPL50, MRPL51, MRPL52,
MRPL53, MRPL54, MRPL55, MRPL57, MRPL58, MRPL9, MRPS10, MRPS11, MRPS12, MRPS14, MRPS15, MRPS16, MRPS17, MRPS18A, MRPS18B, MRPS18C, MRPS2, MRPS21, MRPS22, MRPS23, MRPS24, MRPS25, MRPS26, MRPS27, MRPS28,
MRPS30, MRPS31, MRPS33, MRPS34, MRPS35, MRPS5, MRPS7, MRRF, MRS2, MRTFA, MRTO4, MSANTD2, MSANTD4, MSH2, MSH3, MSH5, MSH6, MSL2, MSL3, MSMO1, MSMP, MSRA, MSRB1, MSRB2, MST1,
MSTO1, MSX1, MT-ATP6, MT-ATP8, MT-CO1, MT-CO2, MT-CO3, MT-CYB, MT-ND1, MT-ND2, MT-ND3, MT-ND4, MT-ND4L, MT-ND6, MT1X, MT2A, MTA1, MTA2, MTAP, MTARC1, MTARC2, MTBP, MTCH1, MTCP1, MTDH,
MTERF1, MTERF3, MTERF4, MTF1, MTF2, MTFMT, MTFP1, MTFR1L, MTFR2, MTG1, MTG2, MTHFD1, MTHFD1L, MTHFD2, MTHFD2L, MTHFR, MTHFS, MTHFSD, MTIF2, MTIF3, MTLN, MTM1, MTMR10, MTMR14, MTMR2,
MTMR3, MTMR4, MTMR9, MTNAP1, MTO1, MTOR, MTPAP, MTPN, MTR, MTRES1, MTREX, MTRF1, MTRF1L, MTRFR, MTRR, MTSS1, MTSS2, MTTP, MTURN, MTUS1, MTX1, MTX2, MTX3, MUC1, MUL1,
MUS81, MUTYH, MVB12A, MVB12B, MVD, MVK, MVP, MXD1, MXD3, MXD4, MXI1, MXRA7, MXRA8, MYADM, MYBBP1A, MYBL1, MYBL2, MYBPC1, MYC, MYCBP, MYCBP2, MYCL, MYDGF, MYEF2, MYG1,
MYH10, MYH9, MYL11, MYL12A, MYL12B, MYL5, MYL6, MYL6B, MYLIP, MYLK, MYNN, MYO10, MYO15A, MYO15B, MYO18A, MYO19, MYO1A, MYO1B, MYO1C, MYO1E, MYO5A, MYO5B, MYO7A, MYO9A, MYO9B,
MYOM3, MYORG, MYPOP, MYRIP, MYSM1, MZF1, MZT1, MZT2A, MZT2B, N4BP1, N4BP2L1, N4BP2L2, NAA10, NAA15, NAA16, NAA20, NAA30, NAA35, NAA38, NAA40, NAA50, NAA60, NAA80, NAB1, NABP1,
NABP2, NACA, NACC1, NACC2, NADK2, NAE1, NAF1, NAGK, NAGLU, NAGPA, NAMPT, NANOS1, NANP, NANS, NAP1L4, NAPA, NAPB, NAPEPLD, NAPG, NARF, NARS1, NASP, NAT1, NAT10, NAT14,
NAT2, NAT9, NATD1, NAXD, NBAS, NBEA, NBEAL1, NBN, NBPF1, NBPF11, NBPF12, NBPF15, NBPF19, NBPF3, NBPF9, NBR1, NCAPD2, NCAPD3, NCAPG, NCAPG2, NCAPH, NCAPH2, NCBP1, NCBP2, NCBP2AS2,
NCBP2L, NCBP3, NCDN, NCEH1, NCK1, NCKAP5L, NCKIPSD, NCLN, NCOA2, NCOA3, NCOA4, NCOA5, NCOA7, NCOR1, NCOR2, NCR3LG1, NCSTN, NDC1, NDC80, NDE1, NDEL1, NDFIP1, NDFIP2, NDOR1, NDRG1,
NDRG2, NDRG3, NDRG4, NDST2, NDUFA10, NDUFA11, NDUFA12, NDUFA13, NDUFA2, NDUFA3, NDUFA5, NDUFA6, NDUFA7, NDUFA8, NDUFA9, NDUFAB1, NDUFAF1, NDUFAF2, NDUFAF3, NDUFAF4, NDUFAF5, NDUFAF6, NDUFAF7, NDUFAF8, NDUFB10,
NDUFB2, NDUFB3, NDUFB5, NDUFB6, NDUFB7, NDUFB8, NDUFB9, NDUFC1, NDUFC2, NDUFC2-KCTD14, NDUFS1, NDUFS2, NDUFS3, NDUFS4, NDUFS5, NDUFS6, NDUFS7, NDUFS8, NDUFV1, NDUFV2, NDUFV3, NECAB2, NECAB3, NECAP1, NECAP2,
NECTIN1, NECTIN2, NECTIN3, NEDD1, NEDD4L, NEDD8, NEDD8-MDP1, NEIL1, NEIL2, NEIL3, NEK1, NEK10, NEK11, NEK2, NEK3, NEK4, NEK5, NEK7, NEK8, NEK9, NELFA, NELFB, NELFCD, NELFE, NEMF,
NEMP1, NEMP2, NENF, NES, NET1, NEU1, NEU3, NEU4, NEURL2, NEURL3, NEURL4, NEUROD4, NF1, NF2, NFAT5, NFATC2IP, NFATC3, NFATC4, NFE2L1, NFE2L2, NFE2L3, NFIB, NFIC, NFIL3, NFKB2,
NFKBIA, NFKBIB, NFKBID, NFKBIL1, NFKBIZ, NFRKB, NFS1, NFX1, NFXL1, NFYA, NFYB, NFYC, NGDN, NGEF, NGFR, NGLY1, NGRN, NHERF1, NHERF2, NHLRC1, NHLRC2, NHLRC3, NHP2, NHSL1, NIBAN2,
NIBAN3, NICN1, NID1, NIF3L1, NIFK, NINJ1, NINL, NIP7, NIPA2, NIPAL1, NIPBL, NIPSNAP2, NISCH, NIT1, NKAIN1, NKAIN4, NKAP, NKAPD1, NKD1, NKIRAS1, NKIRAS2, NKRF, NKX2-1, NKX6-3, NLE1,
NLGN2, NLK, NLRC4, NLRC5, NLRP1, NLRP12, NLRP14, NLRX1, NMD3, NME1, NME2, NME5, NME6, NME7, NMNAT1, NMRAL1, NMRK1, NMT1, NNT, NOA1, NOAZFP, NOB1, NOC2L, NOC3L, NOC4L,
NOCT, NODAL, NOL10, NOL11, NOL12, NOL4, NOL4L, NOL6, NOL7, NOL8, NOL9, NOLC1, NOM1, NOMO1, NOMO2, NOMO3, NONO, NOP10, NOP14, NOP16, NOP2, NOP53, NOP56, NOP58, NOP9,
NOS3, NOSIP, NOTCH2NLA, NOTUM, NOX5, NOXA1, NOXO1, NPAS1, NPAT, NPC1, NPC1L1, NPDC1, NPEPPS, NPHP1, NPHP3, NPHS1, NPIPB2, NPL, NPLOC4, NPM1, NPM3, NPPB, NPR1, NPRL2, NPRL3,
NPTN, NPTX1, NPW, NPY1R, NQO1, NR0B2, NR1D1, NR1D2, NR1H2, NR1H3, NR2C1, NR2C2, NR2C2AP, NR2F2, NR2F6, NR3C1, NR4A1, NR4A3, NR6A1, NRAS, NRBF2, NRBP1, NRDC, NRDE2, NRF1,
NRGN, NRIP3, NRM, NRN1L, NRP1, NRSN2, NRXN2, NSA2, NSD2, NSD3, NSFL1C, NSG2, NSL1, NSMAF, NSMCE1, NSMCE2, NSMCE3, NSMCE4A, NSMF, NSRP1, NSUN2, NSUN3, NSUN4, NSUN5, NSUN6,
NSUN7, NT5C, NT5C3A, NT5DC1, NT5DC2, NT5DC4, NT5M, NTAN1, NTAQ1, NTHL1, NTMT1, NTNG1, NUB1, NUBP1, NUBP2, NUBPL, NUCB1, NUCB2, NUCKS1, NUCLEOLIN, NUDC, NUDCD1, NUDCD2, NUDCD3, NUDT1,
NUDT12, NUDT13, NUDT16, NUDT16L1, NUDT18, NUDT19, NUDT2, NUDT21, NUDT22, NUDT3, NUDT5, NUDT6, NUDT7, NUDT8, NUDT9, NUF2, NUFIP1, NUFIP2, NUMA1, NUMB, NUP107, NUP133, NUP153, NUP155, NUP160,
NUP188, NUP205, NUP214, NUP35, NUP37, NUP42, NUP43, NUP50, NUP54, NUP58, NUP62, NUP62CL, NUP85, NUP88, NUP93, NUP98, NUPR1, NUS1, NUTF2, NUTM1, NVL, NXF1, NXN, NXPE3, NXPH3,
NXT1, NXT2, NYAP1, OAF, OARD1, OAS3, OAT, OAZ1, OAZ2, OAZ3, OBI1, OBSCN-AS1, OBSL1, OCEL1, OCIAD1, OCRL, ODAD1, ODAD3, ODAD4, ODF2, ODR4, OFD1, OGA, OGDH, OGDHL,
OGFOD1, OGFOD2, OGFOD3, OGFR, OGG1, OGT, OLA1, OLFM1, OLFM2, OMA1, ONECUT1, ONECUT2, OPA1, OPA3, OPHN1, OPLAH, OPN3, OPRM1, ORAI2, ORAI3, ORC1, ORC2, ORC3, ORC4, ORC5,
ORMDL1, ORMDL2, ORMDL3, OS9, OSBP, OSBP2, OSBPL11, OSBPL2, OSBPL6, OSBPL7, OSBPL8, OSBPL9, OSCAR, OSCP1, OSER1, OSGEP, OSGEPL1, OSGIN1, OSMR, OSR2, OST4, OSTC, OSTF1, OSTM1, OTOP2,
OTUB1, OTUB2, OTUD1, OTUD3, OTUD4, OTUD5, OTUD6B, OTUD7B, OTULIN, OTX1, OVCA2, OVGP1, OXA1L, OXLD1, OXNAD1, OXSM, OXSR1, OXTR, P2RX4, P2RX5, P2RX6, P3H1, P3H2, P3H3, P4HA1,
P4HB, PA2G4, PAAF1, PAAT, PABIR1, PABIR2, PABIR3, PABPC1, PABPC1L, PABPC4, PABPN1, PACC1, PACRG, PACRGL, PACSIN2, PAF1, PAFAH1B2, PAFAH1B3, PAFAH2, PAGR1, PAIP1, PAIP2, PAK1IP1, PAK2, PAK4,
PALB2, PALLD, PALM, PALM2AKAP2, PALS1, PAM, PAM16, PAN2, PAN3, PANK2, PANK3, PANK4, PANX1, PANX2, PAPOLA, PAPOLG, PAPSS1, PAQR3, PAQR4, PAQR9, PARD6A, PARD6B, PARG, PARK7, PARL,
PARN, PARP1, PARP10, PARP12, PARP16, PARP2, PARP3, PARP4, PARP9, PARPBP, PARS2, PASK, PATL1, PATL2, PATZ1, PAWR, PAX6, PAXBP1, PAXX, PBDC1, PBK, PBLD, PBRM1, PBX1, PC,
PCBD2, PCBP2, PCCA, PCCB, PCDH9, PCDHB14, PCDHB16, PCDHB2, PCDHGB4, PCED1A, PCF11, PCGF1, PCGF2, PCGF3, PCGF6, PCID2, PCIF1, PCK1, PCK2, PCLAF, PCLO, PCM1, PCMT1, PCMTD1, PCMTD2,
PCNA, PCNP, PCNT, PCNX3, PCNX4, PCSK1, PCSK4, PCSK6, PCSK7, PCSK9, PCTP, PCYOX1, PCYOX1L, PCYT1A, PCYT2, PDAP1, PDCD10, PDCD11, PDCD2, PDCD2L, PDCD5, PDCD6, PDCD6IP, PDCD7, PDCL,
PDCL3, PDE12, PDE4A, PDE4C, PDE4D, PDE4DIP, PDE6D, PDE7A, PDE8A, PDF, PDGFB, PDGFC, PDGFD, PDGFRB, PDHA1, PDHB, PDHX, PDIA3, PDIA4, PDIA5, PDIA6, PDIK1L, PDK2, PDK3, PDK4,
PDLIM1, PDLIM2, PDLIM7, PDP1, PDPK1, PDPR, PDRG1, PDS5A, PDS5B, PDSS1, PDSS2, PDXDC1, PDXK, PDXP, PDZD11, PDZD7, PDZD8, PDZD9, PDZK1, PDZK1IP1, PDZRN3, PEAK1, PEBP1, PECR, PEDS1,
PEDS1-UBE2V1, PEF1, PELI1, PELP1, PEMT, PEPD, PER1, PER2, PER3, PES1, PET100, PET117, PEX1, PEX10, PEX11A, PEX11B, PEX12, PEX13, PEX14, PEX16, PEX19, PEX2, PEX26, PEX3, PEX39,
PEX5, PEX5L, PEX6, PFAS, PFDN1, PFDN2, PFDN5, PFDN6, PFKFB2, PFKFB3, PFKFB4, PFKM, PFN1, PFN2, PFN4, PGAM1, PGAM5, PGAP1, PGAP2, PGAP3, PGAP4, PGAP6, PGBD1, PGBD2, PGBD3,
PGBD4, PGBD5, PGC, PGD, PGGT1B, PGK1, PGLS, PGM1, PGM2L1, PGP, PGPEP1, PGRMC1, PGRMC2, PGS1, PHACTR4, PHAF1, PHAX, PHB1, PHB2, PHC1, PHC3, PHETA1, PHF1, PHF11, PHF12,
PHF13, PHF19, PHF20L1, PHF21A, PHF23, PHF3, PHF5A, PHF6, PHF7, PHIP, PHKA2, PHKB, PHKG2, PHLDA1, PHLDB1, PHLPP1, PHOSPHO1, PHOSPHO2, PHPT1, PHRF1, PHTF1, PHTF2, PHYH, PHYHD1, PHYKPL,
PI4K2A, PI4K2B, PI4KA, PI4KB, PIAS1, PIAS2, PIAS3, PIAS4, PIBF1, PICALM, PICK1, PIDD1, PIERCE1, PIERCE2, PIEZO2, PIGA, PIGB, PIGBOS1, PIGC, PIGF, PIGG, PIGH, PIGK, PIGL, PIGM,
PIGO, PIGP, PIGQ, PIGS, PIGT, PIGU, PIGV, PIGW, PIGX, PIGZ, PIH1D1, PIH1D2, PIK3C2A, PIK3C3, PIK3CA, PIK3CB, PIK3IP1, PIK3R1, PIK3R2, PIK3R3, PIK3R4, PIK3R5, PIKFYVE, PIM1, PIM3,
PIN1, PIN4, PINK1, PINX1, PIP4K2B, PIP4K2C, PIP4P1, PIP4P2, PIP5K1A, PIP5K1C, PIP5KL1, PIPOX, PISD, PITHD1, PITPNA, PITPNB, PITPNC1, PITPNM3, PITRM1, PITX3, PIWIL2, PJA1, PJA2, PJVK, PKD1,
PKD2, PKDCC, PKIA, PKIB, PKIG, PKLR, PKM, PKMYT1, PKN2, PKNOX1, PKP3, PKP4, PLA2G12A, PLA2G15, PLA2G4B, PLA2G4C, PLA2G4D, PLA2G6, PLAA, PLAAT5, PLAG1, PLAGL2, PLAUR, PLBD2, PLCB1,
PLCB3, PLCD3, PLCG1, PLCG2, PLCH1, PLD1, PLD2, PLD3, PLEC, PLEKHA1, PLEKHA3, PLEKHA4, PLEKHA8, PLEKHB1, PLEKHB2, PLEKHF2, PLEKHG2, PLEKHG4, PLEKHG5, PLEKHH1, PLEKHH3, PLEKHJ1, PLEKHM1, PLEKHM2, PLEKHM3,
PLEKHO2, PLG, PLGRKT, PLIN2, PLIN5, PLK1, PLK3, PLK4, PLLP, PLOD1, PLOD2, PLOD3, PLPBP, PLPP3, PLPP5, PLPP6, PLPP7, PLRG1, PLS1, PLSCR1, PLSCR3, PLSCR4, PLTP, PLXDC1, PLXNB1,
PLXNB3, PMEL, PMF1, PML, PMM1, PMM2, PMPCA, PMPCB, PMS1, PMS2, PMVK, PNCK, PNISR, PNKD, PNKP, PNN, PNO1, PNPLA2, PNPLA4, PNPLA6, PNPLA8, PNPO, PNPT1, PNRC1, PNRC2,
POC1A, POC1B, POC5, PODXL2, POFUT1, POFUT2, POFUT3, POFUT4, POGLUT1, POGLUT2, POGZ, POLA1, POLA2, POLD1, POLD3, POLD4, POLDIP2, POLDIP3, POLE, POLE2, POLE3, POLE4, POLG, POLG2, POLH,
POLI, POLK, POLL, POLM, POLN, POLQ, POLR1A, POLR1B, POLR1C, POLR1D, POLR1E, POLR1F, POLR1G, POLR1H, POLR2A, POLR2B, POLR2C, POLR2D, POLR2E, POLR2F, POLR2G, POLR2H, POLR2I, POLR2J, POLR2J3,
POLR2K, POLR2L, POLR2M, POLR3A, POLR3B, POLR3C, POLR3D, POLR3E, POLR3F, POLR3G, POLR3GL, POLR3H, POLRMT, POM121, POM121C, POM121L2, POMGNT2, POMK, POMP, POMT1, POMT2, PON2, PON3, POP1, POP4,
POP5, POP7, POR, POT1, POTEF, POU2AF1, POU2AF3, POU2F1, POU2F2, POU4F1, PPA1, PPA2, PPAN, PPARD, PPARGC1A, PPAT, PPCDC, PPCS, PPEF1, PPFIA1, PPFIA3, PPFIA4, PPHLN1, PPIA, PPIB,
PPID, PPIE, PPIG, PPIH, PPIL2, PPIL3, PPIL4, PPIL6, PPIP5K2, PPL, PPM1A, PPM1B, PPM1D, PPM1F, PPM1G, PPM1H, PPM1J, PPM1K, PPM1L, PPM1M, PPM1N, PPME1, PPOX, PPP1CA, PPP1CB,
PPP1CC, PPP1R10, PPP1R11, PPP1R12A, PPP1R12B, PPP1R12C, PPP1R13L, PPP1R14B, PPP1R15A, PPP1R15B, PPP1R16A, PPP1R18, PPP1R2, PPP1R21, PPP1R35, PPP1R37, PPP1R3C, PPP1R3D, PPP1R3E, PPP1R3F, PPP1R42, PPP1R7, PPP1R8, PPP1R9A, PPP1R9B,
PPP2CA, PPP2CB, PPP2R1A, PPP2R1B, PPP2R2A, PPP2R2D, PPP2R3B, PPP2R3C, PPP2R5A, PPP2R5B, PPP2R5C, PPP2R5E, PPP3CA, PPP3CB, PPP3CC, PPP3R1, PPP4C, PPP4R1, PPP4R2, PPP4R3A, PPP4R3B, PPP5C, PPP5D1P, PPP6C, PPP6R1,
PPP6R2, PPP6R3, PPRC1, PPT1, PPT2, PPTC7, PPWD1, PRADC1, PRAF2, PRAG1, PRAME, PRAP1, PRC1, PRCC, PRCP, PRDM10, PRDM11, PRDM15, PRDM16, PRDM2, PRDM4, PRDM5, PRDM8, PRDX1, PRDX2,
PRDX5, PRDX6, PRELID1, PRELID2, PRELID3A, PREP, PREPL, PREX1, PRH1, PRICKLE3, PRICKLE4, PRIM1, PRIM2, PRIMPOL, PRKAA1, PRKAB1, PRKAB2, PRKACA, PRKACB, PRKAG1, PRKAG2, PRKAR2A, PRKAR2B, PRKCA, PRKCI,
PRKCQ, PRKCSH, PRKCZ, PRKD2, PRKD3, PRKDC, PRKN, PRKRA, PRKRIP1, PRLHR, PRLR, PRM3, PRMT2IP, PRMT3, PRMT5, PRMT6, PRMT7, PRMT9, PRNP, PROCA1, PROKR1, PRORP, PROSER1, PROSER2, PROSER3,
PROZ, PRP4K, PRPF18, PRPF19, PRPF3, PRPF31, PRPF38A, PRPF38B, PRPF39, PRPF4, PRPF40A, PRPF40B, PRPF6, PRPF8, PRPSAP1, PRPSAP2, PRR11, PRR12, PRR13, PRR14, PRR14L, PRR29, PRR3, PRR4, PRR5,
PRR5-ARHGAP8, PRR7, PRRC2A, PRRC2C, PRRG2, PRRT1, PRRT1B, PRSS12, PRSS27, PRSS36, PRSS56, PRTG, PRUNE1, PRXL2A, PRXL2B, PSAP, PSAT1, PSCA, PSD, PSD3, PSEN1, PSENEN, PSIP1, PSKH1, PSMA1,
PSMA2, PSMA3, PSMA4, PSMA5, PSMA6, PSMA7, PSMB1, PSMB10, PSMB3, PSMB4, PSMB5, PSMB6, PSMB7, PSMB9, PSMC1, PSMC2, PSMC3, PSMC3IP, PSMC4, PSMC5, PSMC6, PSMD1, PSMD10, PSMD11, PSMD12,
PSMD13, PSMD14, PSMD2, PSMD3, PSMD4, PSMD5, PSMD6, PSMD7, PSMD8, PSMD9, PSME1, PSME2, PSME3, PSME3IP1, PSME4, PSMF1, PSMG1, PSMG2, PSMG3, PSMG4, PSORS1C1, PSPH, PSRC1, PSTK, PSTPIP1,
PTAFR, PTAR1, PTBP1, PTCD1, PTCD2, PTCD3, PTDSS1, PTDSS2, PTEN, PTGES2, PTGES3, PTGES3L, PTGR2, PTK2, PTK2B, PTK6, PTK7, PTMA, PTMS, PTOV1, PTP4A1, PTP4A2, PTPA, PTPDC1, PTPMT1,
PTPN1, PTPN11, PTPN12, PTPN18, PTPN23, PTPN4, PTPN9, PTPRA, PTPRG, PTPRH, PTPRN, PTPRN2, PTPRS, PTPRU, PTRH1, PTRH2, PTRHD1, PTS, PTTG1, PTTG1IP, PUF60, PUM1, PUM2, PUM3, PURA,
PURB, PURG, PUS1, PUS10, PUS3, PUS7L, PUSL1, PWP1, PWP2, PWWP2A, PWWP2B, PWWP3A, PXDC1, PXK, PXMP2, PXN, PXT1, PXYLP1, PYCR1, PYCR2, PYGM, PYGO2, PYM1, PYROXD1, PYURF,
QARS1, QDPR, QNG1, QPCTL, QRICH1, QRSL1, QSER1, QSOX1, QSOX2, QTMAN, QTRT1, QTRT2, R3HCC1, R3HCC1L, R3HDM1, R3HDM2, R3HDM4, RAB10, RAB11A, RAB11B, RAB11FIP2, RAB11FIP3, RAB11FIP5, RAB12, RAB13,
RAB14, RAB17, RAB18, RAB19, RAB1A, RAB1B, RAB20, RAB21, RAB22A, RAB24, RAB27A, RAB28, RAB29, RAB2B, RAB30, RAB31, RAB32, RAB33B, RAB34, RAB35, RAB37, RAB39B, RAB3C, RAB3D, RAB3GAP1,
RAB3GAP2, RAB3IL1, RAB40B, RAB40C, RAB42, RAB4A, RAB4B, RAB5A, RAB5B, RAB5C, RAB5IF, RAB6A, RAB7A, RAB8A, RAB8B, RABAC1, RABEP1, RABEP2, RABEPK, RABGAP1, RABGAP1L, RABGEF1, RABGGTA, RABGGTB, RABL2A,
RABL2B, RABL3, RABL6, RAC1, RACGAP1, RACK1, RAD1, RAD17, RAD18, RAD21, RAD23A, RAD23B, RAD50, RAD51, RAD51AP1, RAD51B, RAD51C, RAD51D, RAD52, RAD54L, RAD9A, RAD9B, RADX, RAE1, RAF1,
RAG1, RAG2, RAI14, RALA, RALBP1, RALGAPA2, RALGAPB, RALGDS, RALGPS1, RALY, RAMAC, RAMP1, RAN, RANBP1, RANBP10, RANBP2, RANBP3, RANBP6, RANBP9, RANGAP1, RAP1B, RAP1GAP, RAP2A, RAP2B, RAP2C,
RAPGEF1, RAPGEF3, RAPGEF6, RARA, RARB, RARG, RARS1, RARS2, RASAL2, RASD1, RASGRF1, RASGRP2, RASIP1, RASL10B, RASL11A, RASSF1, RASSF4, RASSF5, RASSF7, RASSF8, RAVER1, RB1, RB1CC1, RBAK, RBAK-RBAKDN,
RBBP4, RBBP5, RBBP6, RBBP7, RBBP9, RBCK1, RBFA, RBFOX2, RBIS, RBKS, RBL1, RBL2, RBM12, RBM12B, RBM14, RBM15B, RBM17, RBM18, RBM19, RBM22, RBM25, RBM26, RBM27, RBM28, RBM3,
RBM33, RBM34, RBM38, RBM39, RBM4, RBM41, RBM42, RBM45, RBM48, RBM4B, RBM5, RBM6, RBM7, RBM8A, RBMS1, RBMS2, RBMX, RBMX2, RBMXL1, RBP4, RBPJ, RBSN, RBX1, RC3H1, RC3H2,
RCAN1, RCAN3, RCBTB1, RCC1, RCC1L, RCC2, RCCD1, RCE1, RCHY1, RCL1, RCN1, RCN2, RCOR1, RCOR2, RCOR3, RDH10, RDH11, RDH12, RDH13, RDH14, RECQL, RECQL4, RECQL5, REEP4, REEP5,
REEP6, REG4, RELA, RELT, REPIN1, REPS1, RER1, RERE, RERG, RESP18, RETREG2, RETREG3, RETSAT, REV1, REV3L, REX1BD, REXO1, REXO2, REXO4, REXO5, RFC1, RFC2, RFC3, RFC4, RFC5,
RFESD, RFFL, RFK, RFLNA, RFNG, RFPL2, RFT1, RFWD3, RFX1, RFX2, RFX3, RFXANK, RGL1, RGL2, RGMB, RGN, RGP1, RGPD8, RGS12, RGS14, RGS20, RGS3, RGS5, RGS9, RGS9BP
